Organism: Mus musculus
Source: miEAA, GO Annotations indirect mature

microRNAs (13):
- mmu-miR-466o-3p
- mmu-miR-466c-3p
- mmu-miR-466b-3p
- mmu-miR-1195
- mmu-miR-1199-5p
- mmu-miR-466m-3p
- mmu-miR-3082-5p
- mmu-miR-5135
- mmu-miR-466p-3p
- mmu-miR-876-5p
- mmu-miR-3089-5p
- mmu-miR-1b-5p
- mmu-miR-759

microRNA set: oxidized pyrimidine DNA binding (GO:0032358)
